# abnormal joint mobility

Organism: Mus musculus
Source: Mouse Genome Informatics, Mammalian Phenotype annotations of single-gene genotypes

anomaly in the ability to move joints in a full range of motion and with ease

Genes whose perturbation gives this phenotype (5):
- pma (peroneal muscular atrophy): pma/pma PMID:8462749
- Col2a1 (collagen, type II, alpha 1): Col2a1<Lpk>/Col2a1<+> PMID:22028304
- Ccn3 (cellular communication network factor 3): Ccn3<tm1Cabo>/Ccn3<+> PMID:18289368; Ccn3<tm1Cabo>/Ccn3<tm1Cabo> PMID:18289368
- Col11a1 (collagen, type XI, alpha 1): Col11a1<cho>/Col11a1<+> PMID:13130470
- Acvr1 (activin A receptor, type 1): Acvr1<tm1Emsh>/Acvr1<+> PMID:22508565

Further genes annotated to more specific terms (13):
Lama2 Flnb Ids Lpin1 Meox2 Adgrg6 Csgalnact1 Slc27a4 Enpp1 Col1a1 Plod2 Il6st Ank

Identifier: MP:0008069
Parent terms: is a abnormal joint physiology
Child terms with annotated genes: joint laxity (2); joint contracture (6); decreased joint mobility (5)
